congenital disorder of glycosylation type IIh
Rattus norvegicus, Alliance of Genome Resources disease annotations

A congenital disorder of glycosylation type II that has material basis in a mutation of the COG8 gene on chromosome 16q22.1.

Identifier: DOID:0070260
Synonyms: carbohydrate deficient glycoprotein syndrome type IIh; CDG2H; CDG IIh; CDGIIH; CDG IIIH; COG8-CDG
Parent terms: is a congenital disorder of glycosylation type II; is a autosomal recessive disease
Evidence codes: IEA electronic annotation

Associated genes (1):
- Cog8 (component of oligomeric golgi complex 8): implicated via orthology, IEA based on COG8 (Hsa)
